Increased hepatocellular lipid droplets
Homo sapiens, DisGeNET, all sources

UMLS: C4025021
Class: Finding

Score 0.1 to 0.3 (14):
- COX6B1 (cytochrome c oxidase subunit 6B1)
- COX8A (cytochrome c oxidase subunit 8A)
- COX10 (cytochrome c oxidase assembly factor heme A:farnesyltransferase COX10)
- MT-TN (mitochondrially encoded tRNA asparagine)
- MT-TS1 (mitochondrially encoded tRNA serine 1 (UCN))
- SCO1 (synthesis of cytochrome C oxidase 1)
- LRPPRC (leucine rich pentatricopeptide repeat containing)
- FASTKD2 (FASTK mitochondrial RNA regulator 2)
- SAR1B (secretion associated Ras related GTPase 1B)
- TACO1 (translational activator of cytochrome c oxidase I)
- COA8 (cytochrome c oxidase assembly factor 8)
- COX14 (cytochrome c oxidase assembly factor COX14)
- COX20 (cytochrome c oxidase assembly factor COX20)
- PET100 (PET100 cytochrome c oxidase chaperone)
